Organism: Homo sapiens
Source: Orphanet rare diseases and associated genes

Associated genes (1):
- GCK (glucokinase): disease-causing germline mutation(s), PMID:9435328 PMID:25733449

Disease: Congenital glucokinase-related hyperinsulinism
A form of diffuse hyperinsulinism due to glucokinase hyperactivity and characterized by an excessive/ uncontrolled insulin secretion (inappropriate for the level of glycemia) and recurrent episodes of hypoglycemia induced by fasting and glucose rich meals. The clinical spectrum can range from mild and intermediate cases that respond well to dietary modifications and medical management with diazoxide to severe cases that are unresponsive to diazoxide. The potential development of type 2 diabetes with age is another notable feature.
Identifier: ORPHA:79299
Parent terms: is a Disorder of glycolysis; is a Diazoxide-sensitive diffuse hyperinsulinism
